Relations of Homo sapiens HOXB-AS3 in curated interaction databases, through Pathway Commons

HOXB-AS3 interacts with HNRNPH1 (BioGRID) [PMID 26760575].